Organism: Macaca mulatta
Source: Gene Ontology annotations
Aspect: biological process
Evidence codes: IEA electronic annotation

Genes annotated directly: involved in, IEA (5):
- CNOT7 (CCR4-NOT transcription complex subunit 7)
- CNOT8 (CCR4-NOT transcription complex subunit 8)
- AGO2 (argonaute RISC catalytic component 2)
- MOV10 (Mov10 RNA helicase)
- CNOT6 (CCR4-NOT transcription complex subunit 6)

GO term: miRNA-mediated gene silencing by mRNA destabilization
An RNA interference pathway in which microRNAs (miRNAs) direct the cleavage of target mRNAs. Once incorporated into a RNA-induced silencing complex (RISC), a miRNA base pairing with near-perfect complementarity to the target mRNA will typically direct targeted endonucleolytic cleavage of the mRNA. Many plant miRNAs downregulate gene expression through this mechanism.
Identifier: GO:0035279
Synonyms: gene silencing by miRNA, mRNA cleavage; miRNA-mediated gene silencing, mRNA cleavage; mRNA cleavage involved in gene silencing by microRNA; mRNA cleavage involved in gene silencing by miRNA; mRNA destabilization-mediated gene silencing by miRNA
Parent terms: is a miRNA-mediated post-transcriptional gene silencing; is a mRNA destabilization
